GO Molecular Function Annotations 2023
Organism: Homo sapiens
Source: Harmonizome
curated annotations of genes with molecular functions

ADCY10 (bicarbonate binding)
NUDT16 (dITP diphosphatase activity; Catalysis of the reaction: dITP + H2O = dIMP + diphosphate. (Gene Ontology, GO_0035870))
ANK2, LYN, PTPN6, THAP7 (phosphorylation-dependent protein binding)
DHRS11 (17-beta-ketosteroid reductase activity)
FSHR (follicle-stimulating hormone receptor activity; Combining with follicle-stimulating hormone to initiate a change in cell activity. (Gene Ontology, GO_0004963))
NMU (neuromedin U receptor binding; Interacting selectively and non-covalently with one or more specific sites on a neuromedin U receptor. (Gene Ontology, GO_0042922))
TPI1 (triose-phosphate isomerase activity; Catalysis of the reaction: D-glyceraldehyde 3-phosphate = glycerone phosphate. (Gene Ontology, GO_0004807))
UGT8 (N-acylsphingosine galactosyltransferase activity)
EPHA3, EPHA4, EPHA5, EPHA7, EPHA8 (GPI-linked ephrin receptor activity; Combining with a GPI-anchored ephrin to initiate a change in cell activity. (Gene Ontology, GO_0005004))
CYP2A13, CYP2A6 (coumarin 7-hydroxylase activity; Catalysis of the reaction: coumarin + O2 + NADPH + H+ = hydroxycoumarin + H2O + NADP+. (Gene Ontology, GO_0008389))
APIP (methylthioribulose 1-phosphate dehydratase activity; Catalysis of the reaction: S-methyl-5-thio-D-ribulose 1-phosphate = 5-(methylthio)-2,3-dioxopentyl phosphate + H(2)O. (Gene Ontology, GO_0046570))
CAD (aspartate binding; Interacting selectively and non-covalently with aspartate, the alpha-amino-acid anion of 2-aminobutanedioic acid that has formula C4H5NO4. (Gene Ontology, GO_0070335))
CNR1, CNR2, GPR55 (cannabinoid receptor activity; Combining with a cannabinoid to initiate a change in cell activity. Cannabinoids are a class of diverse chemical compounds that include the endocannabinoids and the phytocannabinoids. (Gene Ontology, GO_0004949))
IL12RB1, IL23R (interleukin-23 receptor activity; Combining with interleukin-23 and transmitting the signal from one side of the membrane to the other to initiate a change in cell activity. (Gene Ontology, GO_0042020))
MCOLN1, MCOLN2, MCOLN3, TPCN1, TPCN2 (NAADP-sensitive calcium-release channel activity; Catalysis of the transmembrane transfer of a calcium ion by a channel that opens when nicotinic acid adenine dinucleotide phosphate (NAADP) has been bound by the channel complex or one of its constituent parts. (Gene Ontology, GO_0072345))
DPAGT1 (UDP-N-acetylglucosamine-dolichyl-phosphate N-acetylglucosaminephosphotransferase activity; Catalysis of the reaction: UDP-N-acetyl-D-glucosamine + dolichyl phosphate = UMP + N-acetyl-D-glucosaminyl-diphosphodolichol. (Gene Ontology, GO_0003975))
TECR (very-long-chain enoyl-CoA reductase activity)
GLDC (pyridoxal binding)
GPR143 (L-DOPA receptor activity; Combining with L-DOPA to initiate a change in cell activity. L-DOPA is the modified amino acid (2S)-2-amino-3-(3,4-dihydroxyphenyl) propanoic acid, and is the precursor to dopamine, norepinephrine (noradrenaline) and epinephrine. (Gene Ontology, GO_0035643))
BCAT1, BCAT2 (branched-chain-amino-acid transaminase activity; Catalysis of the reaction: a branched-chain amino acid + 2-oxoglutarate = L-glutamate + a 2-oxocarboxylate derived from the branched-chain amino acid. (Gene Ontology, GO_0004084))
MAOA, MAOB, RNLS (monoamine oxidase activity)
AOC1, DDO (D-amino-acid oxidase activity; Catalysis of the reaction: a D-amino acid + H2O + O2 = a 2-oxo acid + NH3 + hydrogen peroxide. (Gene Ontology, GO_0003884))
AACS (acetoacetate-CoA ligase activity; Catalysis of the reaction: acetoacetate + ATP + CoA = acetoacetyl-CoA + AMP + diphosphate + H(+). (Gene Ontology, GO_0030729))
COMT, LRTOMT (catechol O-methyltransferase activity; Catalysis of the reaction: S-adenosyl-L-methionine + a catechol = S-adenosyl-L-homocysteine + a guaiacol. (Gene Ontology, GO_0016206))
GNE (N-acylmannosamine kinase activity; Catalysis of the reaction: ATP + N-acyl-D-mannosamine = ADP + N-acyl-D-mannosamine 6-phosphate. (Gene Ontology, GO_0009384))
ABHD2, LIPE (hormone-sensitive lipase activity; Catalysis of the reactions: diacylglycerol + H2O = monoacylglycerol + a carboxylate; triacylglycerol + H2O = diacylglycerol + a carboxylate; and monoacylglycerol + H2O = glycerol + a carboxylate. (Gene Ontology, GO_0033878))
PPARD (linoleic acid binding; Interacting selectively and non-covalently with linoleic acid, the 18-carbon unsaturated fatty acid (9Z,12Z)-octadeca-9,12-dienoic acid. (Gene Ontology, GO_0070539))
OSM (oncostatin-M receptor binding; Interacting selectively and non-covalently with the oncostatin-M receptor. (Gene Ontology, GO_0005147))
LPCAT3, MBOAT1, MBOAT2 (1-acylglycerophosphoethanolamine O-acyltransferase activity)
TMLHE (trimethyllysine dioxygenase activity; Catalysis of the reaction: 2-oxoglutarate + N(6),N(6),N(6)-trimethyl-L-lysine + O(2) = 3-hydroxy-N(6),N(6),N(6)-trimethyl-L-lysine + CO(2) + succinate. (Gene Ontology, GO_0050353))
